RNA binding
Sus scrofa, Gene Ontology annotations

Binding to an RNA molecule or a portion thereof.

Identifier: GO:0003723
Parent terms: is a nucleic acid binding
Child terms with annotated genes: tRNA binding (58); RNA cap binding (16); regulatory region RNA binding (1); G-quadruplex RNA binding (3); double-stranded RNA binding (50); single-stranded RNA binding (60); mRNA binding (302); 7S RNA binding (6); snRNA binding (39); rRNA binding (56); snoRNA binding (28); ribonuclease P RNA binding (8); RNA stem-loop binding (10); pre-mRNA binding (27); telomeric repeat-containing RNA binding (2); regulatory RNA binding (31); telomerase RNA binding (14); primary miRNA binding (5); pre-miRNA binding (7); histone pre-mRNA DCP binding (1); lncRNA binding (17); alpha-aminoacyl-tRNA binding (2)
Aspect: molecular function
Evidence codes: IBA biological aspect of ancestor; IEA electronic annotation; ISS sequence or structural similarity

Genes annotated directly (5):
- A0A286ZN63: contributes to, IBA
- LSM5 (LSM5 homolog, U6 small nuclear RNA and mRNA degradation associated): contributes to, IBA | enables, IEA
- LSM7 (LSM7 homolog, U6 small nuclear RNA and mRNA degradation associated): contributes to, IBA | enables, IEA
- PTCD1 (pentatricopeptide repeat domain 1): enables, ISS
- SNRPG (small nuclear ribonucleoprotein polypeptide G): contributes to, IBA | enables, IEA

Genes annotated directly: enables, IEA; IBA (89):
- CWC22 (CWC22 spliceosome associated protein homolog)
- RPL10A (ribosomal protein L10a)
- A0A8W4FP10
- RPL14 (ribosomal protein L14)
- HNRNPH2 (heterogeneous nuclear ribonucleoprotein H2)
- ZBP1 (Z-DNA binding protein 1)
- LARP7 (La ribonucleoprotein 7, transcriptional regulator)
- PCID2 (PCI domain containing 2)
- NAF1 (nuclear assembly factor 1 ribonucleoprotein)
- LOC100737981 (eukaryotic translation initiation factor 4B)
- FBLL1 (fibrillarin like rRNA 2'-O-methyltransferase 1)
- HTATSF1 (HIV-1 Tat specific factor 1)
- HNRNPD (heterogeneous nuclear ribonucleoprotein D)
- HNRNPH1 (heterogeneous nuclear ribonucleoprotein H1)
- RPL19 (ribosomal protein L19)
- MOV10 (Mov10 RNA helicase)
- SMNDC1 (survival motor neuron domain containing 1)
- TAF15 (TATA-box binding protein associated factor 15)
- SNRPD3 (small nuclear ribonucleoprotein D3 polypeptide)
- RBM45 (RNA binding motif protein 45)
- RBM26 (RNA binding motif protein 26)
- HNRNPDL (heterogeneous nuclear ribonucleoprotein D like)
- RBM6 (RNA binding motif protein 6)
- HNRNPC (heterogeneous nuclear ribonucleoprotein C)
- A0A287A550
- A0A5G2QBT0
- SNRPD1 (small nuclear ribonucleoprotein D1 polypeptide)
- GRSF1 (G-rich RNA sequence binding factor 1)
- MATR3 (matrin 3)
- ATXN1 (ataxin 1)
- RALY (RALY heterogeneous nuclear ribonucleoprotein)
- A0A5G2QIU1
- EXOSC2 (exosome component 2)
- RO60 (Ro60, Y RNA binding protein)
- A0A8W4F892
- I3L5T6
- SF3A1 (splicing factor 3a subunit 1)
- HNRNPF (heterogeneous nuclear ribonucleoprotein F)
- HABP4 (hyaluronan binding protein 4)
- NOP9 (NOP9 nucleolar protein)
- PSPC1 (paraspeckle component 1)
- YTHDC2 (YTH N6-methyladenosine RNA binding protein C2)
- F1SHL4
- NUFIP2 (nuclear FMR1 interacting protein 2)
- RBM27 (RNA binding motif protein 27)
- RBM12B (RNA binding motif protein 12B)
- SUGP2 (SURP and G-patch domain containing 2)
- SCAF4 (SR-related CTD associated factor 4)
- ARID4B (AT-rich interaction domain 4B)
- RPL7L1 (ribosomal protein L7 like 1)
- TSN (translin)
- WDR75 (WD repeat domain 75)
- EWSR1 (EWS RNA binding protein 1)
- F1RYG7
- RPL7 (ribosomal protein L7)
- F1RYG3
- ATXN1L (ataxin 1 like)
- RAVER1 (ribonucleoprotein, PTB binding 1)
- SREK1 (splicing regulatory glutamic acid and lysine rich protein 1)
- NONO (non-POU domain containing octamer binding)
- EXOSC3 (exosome component 3)
- HELZ2 (helicase with zinc finger 2)
- FBL (fibrillarin)
- NXF1 (nuclear RNA export factor 1)
- RBM5 (RNA binding motif protein 5)
- RAMAC (RNA guanine-7 methyltransferase activating subunit)
- RPL30 (ribosomal protein L30)
- SNRPF (small nuclear ribonucleoprotein polypeptide F)
- KHDC4 (KH domain containing 4, pre-mRNA splicing factor)
- RBM18 (RNA binding motif protein 18)
- FUS (FUS RNA binding protein)
- RBM12 (RNA binding motif protein 12)
- RALYL (RALY RNA binding protein like)
- TARDBP (TAR DNA binding protein)
- NOM1 (nucleolar protein with MIF4G domain 1)
- A0A8D1WB16
- EIF4H (eukaryotic translation initiation factor 4H)
- A0A287A251
- RBM19 (RNA binding motif protein 19)
- A0A287AJR4
- LOC100739087 (60S ribosomal protein L14-like)
- SUGP1 (SURP and G-patch domain containing 1)
- U2SURP (U2 snRNP associated SURP domain containing)
- RPL7A (ribosomal protein L7a)
- PARN (poly(A)-specific ribonuclease)
- DZIP3 (DAZ interacting zinc finger protein 3)
- DICER1 (dicer 1, ribonuclease III)
- UPF1 (UPF1 RNA helicase and ATPase)
- SFPQ (splicing factor proline and glutamine rich)

Genes annotated directly: enables, IEA (482):
TDRKH, CELF6, RBMS1, MARF1, CDKN2AIP, DDX31, LARP1, ZC3H4, MRM1, SMARCE1, ENOX2, SRSF4, MIF4GD, CIRBP, HNRNPA2B1, RBMS2, RC3H1, PUS7L, MYEF2, NCBP2L, RBM17, SRSF9, EIF3D, PCBP2, HNRNPAB,
KHDRBS2, A0A8W4FF16, CSTF2, ECHDC2, ADAR, NOP56, A0A8W4FE05, A0A287B019, PUS1, PPARGC1A, FUBP3, CELF5, SND1, DDX50, RBM15B, A0A8W4FDY5, CHERP, KRR1, HBP1, DDX1, HNRNPH3, CDH2, RPL26L1, ASCC1, NELFE,
MCTS1, PSMA6, RBM42, NOP58, MBNL1, KHDRBS3, LSM11, RTRAF, LSM8, RBM22, ZNF638, EIF4G3, NSUN6, DIS3L, MSI2, ZCRB1, XRCC5, PPIL4, LSM1, DIS3, A0A8W4FJN0, F1S4M2, DRG2, POLDIP3, PABPN1L,
ESRP2, ANKRD17, EIF4E2, PUS3, MEX3C, NANOS1, A0A8W4FBG9, DHX30, FARSB, RBM20, A0A287B004, RPL8, LOC100515533, ZC3H8, NHP2, IREB2, RPUSD1, TNRC6C, DDX54, PUM2, YTHDF2, A0A286ZLE8, CNOT4, EIF2AK2, A0A8W4FBW1,
EIF5A, RBM46, U2AF2, IFIH1, LRPPRC, UPF2, RPL26, STRBP, CCDC9, RPS2, NOP10, SMG6, RAD51AP1, ADARB1, PPRC1, RNPS1, SART3, SERBP1, RBM8A, A0A8W4FHC2, PRKCSH, REXO5, ACO1, A0A286ZZT1, TRNT1,
K7GSY4, ATXN2L, EIF1AY, RPUSD4, SMN1, CELF2, PAPOLG, A0A4X1SFU0, ZBED4, PUM1, RPS18, PABPN1, DDX42, RBM39, SNRPB2, PIWIL3, BARD1, ZCCHC3, NAA38, DDX55, PUSL1, A0A8W4FPE7, MRPL44, SRP68, SF3B4,
RPUSD3, SRSF12, CPSF6, TFB1M, IGF2BP3, DDX53, PAN3, EDC3, TERT, A0A286ZN96, DAZL, PNO1, EIF3K, HNRNPR, FXR1, ELAVL2, MTREX, SRSF3, BRCA1, DUSP11, METTL3, KHSRP, YARS2, RBM44, PHF5A,
PRPF8, SNU13, AUH, KHDRBS1, RPUSD2, THUMPD2, PTBP1, DROSHA, SNRNP70, RNMT, ENOX1, PPP1R21, RC3H2, RBBP7, DDX39A, SAMHD1, HNRNPA3, DIS3L2, MCRIP2, RPS3, F1SV16, RPS20, RBM10, ZNF106, DDX51,
PRPF6, JAKMIP1, NIP7, PIWIL2, LSM6, ZC3H6, RBM24, ELAVL4, A0A5G2QV38, HNRNPLL, LSM14A, NOL8, RBMS3, NOVA1, LOC100627129, MRPL21, YBX1, TUT1, LOC102161719, ADAD2, TFB2M, EIF3C, MRM3, MEX3A, SAFB2,
HNRNPM, ADAD1, PABPC4, SLBP, A0A5G2QJP9, GPBP1L1, CPSF7, PUF60, RPS4X, EIF4E1B, ZBTB48, LARP4B, TIA1, LARP4, RBPMS2, NCL, EIF1AD, SYNCRIP, SRSF7, YARS1, CASP7, STAU2, SCAF8, ADARB2, RPS9,
CELF3, RBM23, SKIC2, PABPC4L, PABPC1L, RBM41, RBFOX1, AGO2, DNAJC17, PRDM14, SRP19, A0A8W4FHW6, GPBP1, PCBP1, RBM7, RBM11, EIF5A2, RBM38, TRUB2, HNRNPK, LRRC47, CRNKL1, PPP5C, AGO3, DIMT1,
SHFL, RBFOX3, RNASEH2A, FXR2, GEMIN5, MRPL24, CSTF2T, METTL16, NSUN2, PIWIL1, CNP, A0A5G2QMF2, NSUN7, CPSF4, NIFK, CELF1, PPARGC1B, PAPOLA, LOC110258135, SYNJ1, A0A287BMQ8, KIN, DNMT1, MTHFSD, SLTM,
PARP14, AGER, FMR1, AKAP1, LSM12, BICC1, NUFIP1, TIAL1, TARBP2, ELAVL3, RPS5, LOC100624586, EIF2S1, TRA2A, LSM10, RBM4B, EIF3A, SRSF5, IGF2BP2, EIF4G2, DKC1, ATXN2, CPEB1, RPS15, TRMT1L,
DDX43, NSUN4, DGCR8, ESRP1, A0A8W4FKH1, LSM4, PABPC1, TRA2B, SAFB, DAZAP1, DDX3X, SFSWAP, PTBP2, GEMIN7, UHMK1, RBPMS, G3BP2, LSM3, ZRSR2, EIF3G, RPF1, PCBP4, A1CF, F1SA35, A0A5G2QPQ7,
PCBP3, A0A286ZI50, NOP2, TEP1, SNRPE, ALYREF, NSUN3, A0A287AIY4, TRNAU1AP, YTHDF3, TARBP1, RNPC3, PNPT1, SUZ12, ELAVL1, IGHMBP2, RBM4, SAMD4A, TRMT1, JMJD6, SF3B5, NABP1, DDX24, LARP6, HECA,
F1SF34, PABPC5, DDX21, NANOS3, PUS10, HNRNPA1, A0A8W4F7Y1, PUS7, DCP2, EIF1AX, MEX3B, LSM2, TDRD10, CPSF2, GPKOW, PURB, RBMX2, MSI1, MRPL1, SF3B6, DPPA5, ALKBH8, NCBP1, PAIP1, PYGM,
A0A8W4FCQ0, SNRPD2, GAR1, STAU1, RBM28, RBM14, RBFOX2, SAMD4B, CASC3, IGF2BP1, YTHDC1, SETD1B, EIF4G1, A0A8W4FLX1, CTIF, TRUB1, ILF3, PRKRA, U2AF1L4, SRSF10, RNASET2, PIWIL4, PUM3, RBM15, RBMX,
NOVA2, HDLBP, SYNJ2, IMP3, AIMP1, NSUN5, LOC100738684, RBM25, FUBP1, MRPS5, RBM47, A0A287B0N5, EIF4E, NCBP2, DDX18, RAVER2, SSB, DND1, HNRNPL, THUMPD3, SNRPN, UBR5, ADAT1, QKI, KDM1A,
SRSF2, PPIE, EIF2D, G3BP1, SLIRP, SNRNP35, CPEB2, POP4, U2AF1, OOEP, EIF4E3, SF3A3, ENDOU, YTHDF1, THUMPD1, MEX3D, A0A5G2QJF6, ANKHD1, LOC110261142, CPEB4, TRIM32, BOLL, CPEB3, ERAL1, RANGAP1,
LSM14B, PTBP3, NANOS2, SETD1A, RBM3, SRSF6, CELF4

Genes annotated directly: enables, IBA (87):
A0A286ZN03, A0A287A0X9, A0A287A3I4, A0A287AAN1, A0A4X1T5S0, A0A5G2QAN6, A0A8D1IP51, A0A8W4FJS7, A0A8W4FKQ6, ABT1, AICDA, APOBEC1, APOBEC2, ASCC3, BMS1, BRIX1, CAPRIN1, CWC15, DARS1, DHX16, DHX32, DHX34, DHX35, DHX37, DHX38,
DHX40, DHX57, DHX8, DNA2, DQX1, EBNA1BP2, EIF1, EIF1B, EIF3I, ESF1, EXOSC4, EXOSC6, F1RPY4, FASTKD1, FASTKD2, FASTKD3, FASTKD4, FASTKD5, GPATCH1, GTPBP4, HARS1, HARS2, HELZ, HNRNPUL1, HNRNPUL2,
IFIT2, IFIT3, MRPS9, NELFCD, NPM2, NPM3, NUP98, PNLDC1, PRPF40B, PRRC2C, PYM1, RPL11, RPL13, RPL22, RPL22L1, RPL3, RPL3L, RPP25, RPP25L, RPP30, RPS10, RPS16, RRP12, SEC63, SETX,
SRRT, STRAP, SURF6, TDRD3, TDRD9, TSNAX, TSR1, WBP4, XRN2, ZC3H10, ZCCHC17, ZCCHC7

Genes annotated directly: enables, IBA; IEA (18):
DHX9 C1D RAE1 LOC102165761 DHX15 SON ZCCHC8 RNASEL ZNFX1 XRN1 NPM1 WRAP53 IFIT5 MTRES1 AQR XPO5 LARP1B A0A287BJ29

Genes annotated directly: enables, IEA; ISS (4):
- NR0B1 (nuclear receptor subfamily 0 group B member 1)
- SNRPA (small nuclear ribonucleoprotein polypeptide A)
- MDH2 (malate dehydrogenase 2)
- SRSF1 (serine and arginine rich splicing factor 1)

Further genes annotated to more specific terms (295):
UPF3A, SMARCA4, SECISBP2L, I3L8K3, TLR8, WDR82, TRMT9B, EXOSC7, EXOSC9, EMG1, SECISBP2, PCF11, HSPD1, SNUPN, ENDOV, PSTK, NSRP1, DHFR, ZC3H12C, POP5, IARS1, NUDT21, APTX, UTP23, LONP1,
A0A287BM12, GTF3A, RPL23A, DDX11, HSPA8, RPS3A, RPS13, SRRM2, ZAR1L, EEF1A1, BOP1, EFTUD2, SUPT5H, SIDT2, ANGEL2, DCP1A, DDX41, LOC100522163, DDX4, NOP53, SRA1, LOC100524144, LUC7L3, SF3B3, BRD3,
DLX2, RFTN1, RPL12, PES1, CARHSP1, LACTB2, A0A5G2RGI8, LUC7L2, POP1, MBD2, ZFP36, TRMT10A, SRP54, EIF2S3B, ZC3H11A, RPP21, MAP3K20, BTG4, HEXIM1, RRS1, UTP20, CBX6, SMG5, METTL14, MRPS7,
SLU7, HEATR1, TEX13B, SRF, CSDC2, SRP9, PRRC2A, TLR3, SDE2, COIL, A0A287B578, OASL, DDX5, ELP1, POP7, EP300, CBX4, ARGLU1, TLR9, UPF3B, CTU1, MTRFR, A0A8W4FBR2, XPOT, FARSA,
TOE1, TDRD7, HEXIM2, PPME1, A0A8W4F6T5, I3LBH4, ZNF346, ZC3H7B, EIF5B, EIF2A, FYTTD1, C9orf78, SNRPA1, ANGEL1, TRMT10B, PRPF4, EXOSC8, MIR181A-1, CSDE1, NEMF, ZFR2, NOCT, RPL5, EEFSEC, LIPE,
RPF2, TYMS, UTP25, ILF2, CRYZ, SF3B1, TYW5, P4HTM, A0A287AW71, RNF40, PRKDC, CEP97, LOC100516084, JRK, MDM2, DDX17, NYNRIN, CSTF3, PRKRIP1, OAS2, DHX33, MRPL12, MRPS27, SOX9, CALR,
ZCCHC13, Sus scrofa (pig) U2 spliceosomal RNA (multiple genes), SRRM4, NCBP3, ISG20, A0A287A1E6, RPP38, ZFR, I3L6Y2, DALRD3, OAS1, SUPV3L1, SBDS, MECP2, ZC3H12D, ARC, UTP6, GPATCH8, WHR1, RSL1D1, SARS2, EARS2, SRP14, SIDT1, UNK,
CAVIN1, RIGI, ARB2A, RIDA, RCC1L, ZC3H12B, PEG10, DDX28, MRPS6, RNF20, SRBD1, SUGT1, TLR7, DDX59, ARID5A, DDX39B, SRP72, RPS14, CTU2, A0A8W4FIA5, Sus scrofa (pig) U1 spliceosomal RNA (multiple genes), TFRC, WDR3, PKM, ETF1,
PDCD11, PTCD3, BYSL, PRPF39, ATP2A2, SLPI, RPL9, RPS26, EIF2S2, LUC7L, KHNYN, A0A4X1VF91, THOC2, RPL13A, A0A8W4FFM0, ARPP21, CCNT1, TRMT10C, DDX20, TACO1, DDX56, MRPL20, PPAN, IMP4, TBL3,
CARS1, EIF2S3, EIF4ENIF1, ZAR1, SOX4, EIF4A3, FARS2, RRP9, A0A4X1TC40, GTSF1, TRIM71, GTPBP2, TRMT11, RPL35, RPL23, EIF4A1, ELP5, SRRM3, ZC3H11D, SEPSECS, SIRT6, ZFP36L1, ZFP36L2, PDIA3, A0A8W4FMA1,
MRPL11, LOC100625890, A0A8W4FJX4, EIF4A2, HSD17B10, PRPF31, DUS2, DDX60, MRPL16, DHX58, MYH4, SARS1, MRPL18, RAN, PAIP2, A0A287BCR5, ALKBH1, BCDIN3D, A0A8W4F7J1, DNMT3A, DDX25, LOC100624149, METTL1, DCP1B, YRDC,
ZC3H14, MCRS1, DDX19B, DCPS, A0A8W4FB12, N4BP1, NGRN, ZC3H7A, NUDT16, EEF2, CNBP, Sus scrofa (pig) U4 spliceosomal RNA (ENSSSCG00000044578.1, ENSSSCG00030019557.1, ENSSSCG00045021534.1, ENSSSCG00055015279.1), MRPL13, CCNT2, SNRPC, A0A8W4F6S3, PASK, NUDT7, IARS2, PPHLN1
